PD233538
Homo sapiens, Probes & Drugs

Targets (13):
- TGR: biochemical pActivity 4.7
- HSD17B10 (hydroxysteroid 17-beta dehydrogenase 10): biochemical pActivity 4.6
- KDM4E (lysine demethylase 4E): biochemical pActivity 4.5
- RAB9A (RAB9A, member RAS oncogene family): biochemical pActivity 5.8
- POLB (DNA polymerase beta): biochemical pActivity 4.45
- AMPC: biochemical pActivity 6.05
- SMN1 (survival of motor neuron 1, telomeric): biochemical pActivity 4.65
- NPC1 (NPC intracellular cholesterol transporter 1): biochemical pActivity 5.6
- HPGD (15-hydroxyprostaglandin dehydrogenase): biochemical pActivity 4.45
- MAPT (microtubule associated protein tau): biochemical pActivity 6.4
- GAA (alpha glucosidase): biochemical pActivity 5.15
- ALDH1A1 (aldehyde dehydrogenase 1 family member A1): biochemical pActivity 4.4
- LEF: biochemical pActivity 4.6
